# oligoribonucleotidase activity (GO:0034611)

Organism: Homo sapiens
Source: miEAA, GO Annotations indirect mature

microRNAs (117):
hsa-let-7b-5p, hsa-miR-548c-5p, hsa-miR-6811-3p, hsa-miR-1-3p, hsa-miR-548l, hsa-miR-6860, hsa-miR-6720-5p, hsa-miR-4279, hsa-miR-5692b, hsa-miR-4257, hsa-miR-1976, hsa-miR-548w, hsa-miR-548ay-5p, hsa-miR-214-5p, hsa-let-7i-5p, hsa-miR-5583-5p, hsa-miR-612, hsa-miR-3927-3p, hsa-miR-548ar-5p, hsa-miR-548ad-5p, hsa-miR-548s, hsa-miR-383-3p, hsa-miR-548bb-5p, hsa-miR-7977, hsa-miR-548ab,
hsa-miR-548a-5p, hsa-miR-3129-3p, hsa-miR-485-5p, hsa-miR-939-3p, hsa-miR-6734-3p, hsa-miR-548b-5p, hsa-miR-369-3p, hsa-let-7f-5p, hsa-miR-548aq-5p, hsa-miR-3529-5p, hsa-miR-3187-5p, hsa-miR-4500, hsa-miR-766-3p, hsa-miR-6793-3p, hsa-miR-6884-5p, hsa-miR-3942-3p, hsa-miR-4478, hsa-miR-6831-5p, hsa-let-7e-5p, hsa-miR-6847-5p, hsa-miR-548h-5p, hsa-miR-196b-5p, hsa-miR-374a-5p, hsa-miR-3929, hsa-miR-24-3p,
hsa-miR-499b-3p, hsa-miR-548am-5p, hsa-miR-129-5p, hsa-miR-1285-3p, hsa-miR-202-3p, hsa-miR-33a-3p, hsa-miR-155-5p, hsa-miR-548av-5p, hsa-miR-4704-5p, hsa-miR-5692c, hsa-miR-379-5p, hsa-miR-409-3p, hsa-miR-6727-3p, hsa-miR-4458, hsa-miR-548d-5p, hsa-miR-6513-3p, hsa-miR-3926, hsa-miR-1247-3p, hsa-miR-4451, hsa-miR-6847-3p, hsa-miR-6849-3p, hsa-miR-191-3p, hsa-let-7a-5p, hsa-miR-548au-5p, hsa-miR-661,
hsa-miR-4722-3p, hsa-miR-548i, hsa-miR-6778-3p, hsa-miR-4465, hsa-miR-559, hsa-miR-26b-5p, hsa-miR-1297, hsa-miR-548ae-5p, hsa-miR-4252, hsa-miR-548n, hsa-miR-374b-5p, hsa-miR-646, hsa-let-7d-5p, hsa-let-7g-5p, hsa-miR-4284, hsa-miR-548o-5p, hsa-miR-6512-3p, hsa-miR-3152-5p, hsa-miR-153-5p, hsa-miR-548j-5p, hsa-miR-877-3p, hsa-miR-548k, hsa-miR-484, hsa-miR-3190-5p, hsa-miR-8054,
hsa-miR-4433a-3p, hsa-miR-26a-5p, hsa-miR-98-5p, hsa-let-7c-5p, hsa-miR-548as-5p, hsa-miR-5189-5p, hsa-miR-8062, hsa-miR-6514-3p, hsa-miR-548ak, hsa-miR-3163, hsa-miR-548y, hsa-miR-499a-3p, hsa-miR-4774-3p, hsa-miR-3667-3p, hsa-miR-6747-3p, hsa-miR-548ap-5p, hsa-miR-483-3p
